GMP biosynthetic process
Gallus gallus, Gene Ontology annotations

The chemical reactions and pathways resulting in the formation of GMP, guanosine monophosphate.

Identifier: GO:0006177
Synonyms: GMP anabolism; GMP biosynthesis; GMP formation; GMP synthesis
Parent terms: is a purine ribonucleotide biosynthetic process; is a purine ribonucleoside monophosphate biosynthetic process; is a GMP metabolic process
Child terms with annotated genes: GMP salvage (5)
Aspect: biological process
Evidence codes: IBA biological aspect of ancestor; IEA electronic annotation

Genes annotated directly (1):
- GMPS (guanine monophosphate synthase): involved in, IEA; IBA

Genes annotated directly: involved in, IEA (5):
- ADSL (adenylosuccinate lyase)
- IMPDH2 (inosine monophosphate dehydrogenase 2)
- ATIC (5-aminoimidazole-4-carboxamide ribonucleotide formyltransferase/IMP cyclohydrolase)
- PPAT (phosphoribosyl pyrophosphate amidotransferase)
- GART (phosphoribosylglycinamide formyltransferase, phosphoribosylglycinamide synthetase, phosphoribosylaminoimidazole synthetase)

Further genes annotated to more specific terms (5):
- ADA (adenosine deaminase)
- ADK (adenosine kinase)
- AMPD1 (adenosine monophosphate deaminase 1)
- APRT (adenine phosphoribosyltransferase)
- LOC769866 (hypoxanthine-guanine phosphoribosyltransferase-like)
